Organism: Mus musculus
Source: singleCellBase
Tissue: Epithelium

Markers, PMID 31481792 (10):
- B2m (beta-2 microglobulin)
- C1qa (complement component 1, q subcomponent, alpha polypeptide)
- C1qb (complement component 1, q subcomponent, beta polypeptide)
- C1qc (complement component 1, q subcomponent, C chain)
- Fcer1g (Fc receptor, IgE, high affinity I, gamma polypeptide)
- Ftl1 (ferritin light polypeptide 1)
- H2-D1 (histocompatibility 2, D region locus 1)
- Lyz2 (lysozyme 2)
- Tmsb4
- Tyrobp (TYRO protein tyrosine kinase binding protein)

Cell type: Immune cells, Epithelium
Papers: A large pool of actively cycling progenitors orchestrates self-renewal and injury repair of an ectodermal appendage
